# brexanolone metabolic process

Organism: Bos taurus
Source: Gene Ontology annotations
Aspect: biological process
Evidence codes: IEA electronic annotation; ISS sequence or structural similarity

The chemical reactions and pathways by which living organisms transform brexanolone.

Genes annotated directly (1):
- HSD17B10 (hydroxysteroid 17-beta dehydrogenase 10): involved in, IEA; ISS

Further genes annotated to more specific terms (1):
- HSD17B6 (hydroxysteroid 17-beta dehydrogenase 6)

Identifier: GO:0062173
Synonyms: allopregnanolone metabolic process; allopregnanolone metabolism; allotetrahydroprogesterone metabolic process; allotetrahydroprogesterone metabolism; brexanolone metabolism
Parent terms: is a steroid metabolic process; is a ketone metabolic process
Child terms with annotated genes: brexanolone catabolic process (1)
